GO term: endosome fission
Species: Sus scrofa
Database: Gene Ontology annotations
Description: The process by which early and late endosomes undergo budding and fission reactions that separate regions destined for lysosomal degradation from carriers to be recycled to the plasma membrane.
Identifier: GO:0140285
Parent terms: is a organelle fission
Aspect: biological process
Evidence codes: IBA biological aspect of ancestor; IEA electronic annotation

Genes annotated directly (2):
- WIPI1 (WD repeat domain, phosphoinositide interacting 1): involved in, IEA
- TMCC1 (transmembrane and coiled-coil domain family 1): involved in, IBA; IEA
